# protein localization to nuclear pore (GO:0090204)

Organism: Homo sapiens
Source: miEAA, GO Annotations indirect mature

microRNAs (14):
hsa-miR-2113 hsa-miR-5010-3p hsa-miR-548av-3p hsa-miR-3658 hsa-miR-203a-5p hsa-miR-1301-3p hsa-miR-19b-3p hsa-miR-193b-3p hsa-miR-2681-3p hsa-miR-96-3p hsa-miR-203b-3p hsa-miR-4282 hsa-miR-548g-3p hsa-miR-5701
